Organism: Homo sapiens
Source: DGIdb

Targets (9):
- ADGRE2 (adhesion G protein-coupled receptor E2): NCI
- CHST11 (carbohydrate sulfotransferase 11): NCI
- SPP1 (secreted phosphoprotein 1): NCI
- ABCC6 (ATP binding cassette subfamily C member 6): NCI
- FCGR3B (Fc gamma receptor IIIb): NCI
- ADAMTS4 (ADAM metallopeptidase with thrombospondin type 1 motif 4): NCI
- B3GAT1 (beta-1,3-glucuronyltransferase 1): NCI
- TFPI (tissue factor pathway inhibitor): NCI
- FCGR3A (Fc gamma receptor IIIa): NCI

Compound: CHONDROITIN SULFATES
